# Kabuki syndrome

Organism: Homo sapiens
Source: Alliance of Genome Resources disease annotations
Evidence codes: IAGP association of genotype and phenotype; IEA electronic annotation

A syndrome characterized by multiple congenital anomalies and mental retardation. Other characteristics include a peculiar facial gestalt, short stature, skeletal and visceral abnormalities, cardiac anomalies, and immunological defects.

Associated genes (2):
- KDM6A (lysine demethylase 6A): implicated via orthology, IEA based on Kdm6a (Mmu), kdm6a (Dre) | implicated, IAGP
- KMT2D (lysine methyltransferase 2D): implicated, IAGP PMID:24633898; IAGP; IAGP PMID:26300940 | implicated via orthology, IEA based on Kmt2d (Mmu), kmt2d (Dre)

Identifier: DOID:0060473
Synonyms: Kabuki make up syndrome; Kabuki makeup syndrome; KMS; Niikawa-Kuroki syndrome
Parent terms: is a syndrome; is a vestibular disease; is a hematopoietic system disease; is a Multiple Abnormalities
